Transcription factor: ZSCAN29 (zinc finger and SCAN domain containing 29)
Species: Homo sapiens
Database: TFLink, small- and large-scale evidence

Targets (2032):
PSMD9 FYTTD1 WRAP53 ERBB3 ATP5MC2 HCLS1 AEBP2 RAD51AP2 NSD2 CERS4 YWHAZ PHLDA1 HNRNPUL1 ZNF589 HES1 CAMTA1 PFDN1 NSUN4 SNX24 B4GALT7 CFAP418 TRIP12 LRP10 GSTA4 SQSTM1
CAVIN2 NOX1 TBCB DHTKD1 SAXO4 VIRMA WNT10A CLECL1 YBX1 PLS1 NECAP2 JPT2 CFAP45 TIMM9 CUX2 MYNN CDNF TRIB1 ANKRD36C ZFAND5 GLIS2 DNAI7 KLHDC8B ZNF609 ARHGAP6
RINL TMEM128 ICE1 SNX17 CDK13 BRI3BP HTATSF1 EXOC5 PRICKLE1 STAT3 RPP30 KCTD5 SMAP1 BRF1 FKBP8 PRPF4 ARID2 ANKRD36B MEF2C REPIN1 DENND4C EIF3E CAGE1 ALG10 INO80D
MX2 ATP13A4 NSL1 SLC48A1 TACC1 H2BC1 GLMN VPS25 SDF2L1 SPACA5 DSTN SLC22A31 ARL6IP1 GATA3 COMMD10 FER PPP1R1B MYO1C CLTC ZNF263 KLHDC8A RNH1 COCH SNX10 SIKE1
FMO5 BLMH DMAP1 HECTD1 FZD1 CEP57 ENPP1 RPS5 PIMREG NSFL1C SNX18 TRIM28 CCNC YME1L1 MAPK8 ACO2 KDM2B TCEA1 NUCKS1 NDUFAF1 ONECUT2 ANKRD26 ZNF217 COX14 LONRF3
ADO GFY WDR82 PATZ1 TXNDC11 CFAP144 AJUBA G3BP2 LPAR1 GNL3 PRDX6 JAK3 UEVLD ESF1 PLEKHA8 DBF4 LCORL ADD1 NUDT4B TRAPPC9 GABPB2 N4BP3 CCND2 H3C1 ATP1B1
RRM2 PSIP1 NEDD4L UBA5 COXFA4 DMXL1 MBD6 BIRC2 DCUN1D1 NBPF12 PHRF1 RACGAP1 UBE2S ASAH1 PSMC2 FAM53B DIPK2A CBX1 SCAMP1 LRATD2 DHRS13 KCNC4 GPR108 SLC26A2 INTS9
WDR4 KLHDC9 MIS12 INTS4 RBBP5 AP3B1 AMER1 PPP4R3B MTMR10 NKX3-2 RNF220 RAB12 GOLGB1 HSPE1-MOB4 YRDC UBE2E3 TEP1 INTS11 GRINA CSTF2T DCAF5 NCOA7 PDSS2 THAP7 DCAF16
STK40 NQO1 NOL11 MACC1 SMURF2 SH3BP5 PTGR3 ANKLE2 TRIP4 TERF2 C22orf39 MGAT4B BAHCC1 MDGA1 PLEKHA5 FBXL13 PTCH1 RIPK1 IGF1 HDAC1 FKBP15 EXD1 PIM1 FANCC SCAP
THEM4 SORT1 NFX1 DEGS1 HOMER1 MISP3 H2BC26 UBE2D4 BTD RAD23B UBE2I RTN3 ZNF709 AHI1 EIF4A2 GPHRB TMEM14C RPS10-NUDT3 SNAP23 AKAP1 TARBP1 NOL6 C17orf75 ACBD5 PRSS8
FBXO48 NUDCD2 PTER RNASE11 ENO3 ASAP3 MAST4 BRPF1 NDST2 PCLAF FBXO8 EVA1B GTF2B ZBTB35 MAP7D1 LYAR AP2B1 PTP4A1 ZMIZ2 CD8A PIGX HTD2 FSIP1 SKA3 SLC44A1
CMC2 GANC SNRPB CHAMP1 KHK ATP6V1E1 MAT2B WAS CCM2 IDUA B3GNT5 RBMXL1 EID1 ZNF33A PLBD2 CCDC57 SPRED1 HNRNPH3 FOXA1 SLC17A5 TTF2 HOXB2 USP12 USP6NL BET1L
PIK3CA BTNL9 ARMC5 RTTN SLC31A1 IFT38 MAP4K4 LAS1L DAAM1 ARHGAP40 VDAC1 ARHGAP5 TCHP EFCAB7 NUDT4 TOR1A SLC29A1 PPP6R2 DHX32 TRERF1 MRPL1 STT3B PDE8A MIDN ZNF3
NDUFS6 ELP3 POLR1G XCR1 EIF2B4 MEAF6 ZNF341 PAXBP1 CMSS1 CYTH3 SLC38A2 GTPBP6 MYL12B TMED5 WDR73 SLC30A6 WIZ TGS1 C2CD2L RPP21 OLA1 MAPK9 DNA2 CLEC16A SPRY3
CBARP CCDC102B HMG20A SGMS1 FIS1 IRF3 ANGPTL4 NHSL2 TBC1D19 EIF4G3 HIBCH CHCHD2 IRAK3 MEIS2 L3MBTL3 TRMT44 CLDN19 CPSF1 SCLT1 BPTF GCLC VTI1A KDM4C ENPP3 SENP3
ARL8A MRPS26 TFAP4 ZNF266 B4GAT1 MRPS18B STIM1 ABCA8 RBM43 GALE ANXA4 MAN2A2 IL4I1 NPIPB2 HMGN4 PAFAH2 COP1 PTEN MAGI3 FRS3 ARHGEF11 TMEM248 SF3A3 ZPR1 MRPS24
RASGRP2 TXNIP SLC7A7 KMT2C COL9A3 ACTMAP SHARPIN ZBTB25 ZC3H7A CETN1 POLDIP3 HOXC6 NYAP1 PLAAT5 SYNCRIP PEX13 PTGES3L NDUFAF3 POFUT1 CLIP1 TNFSF9 THEM6 GET1 WDR74 PAH
POLG KBTBD6 COMMD5 MVB12A PHF21A PNP GABPB1 RAB27A IBA57 COX10 TSC1 HEY2 MRO B3GALT6 EGR2 RIOK2 NT5DC4 MASTL HARBI1 KDM3A ILF2 NIPSNAP2 GNAS TEDC1 SET
PCOLCE2 STAT6 TOMM5 ARHGAP24 SLC35F5 CSNK1A1 POLR2G RRS1 RFX5 NR4A1 MIOS PSMC3 ANO8 PRKCD GALC MRAP CASKIN2 MYOF AK2 CPEB4 KANSL1L AGO1 PTMA GINS2 ZNF573
FRAT1 RAD51AP1 ZNF70 SDF2 UBE2L6 SYNGAP1 KYAT3 SYNJ1 RNF138 NFE2L2 FILIP1L ESYT1 SPHK1 MCM3AP TOGARAM1 IL1R1 BMI1 PFN4 PROSER1 REXO4 FOXK1 STXBP5 ELAVL1 ZNF781 SFXN2
ZDHHC24 RAC1 H2AC21 HOXB4 DMXL2 USP22 NFYB PARG GOLM2 CAV1 ASTN2 ARID4B RAB3GAP2 PER2 ESR2 BMS1 NELFB POLR2B PKM APLF CYP4V2 HSPA14 BCL6 ANG TMEM250
DSTYK CFDP1 PLAA EMX1 SLC35B1 PTRHD1 TSC22D1 ZMYM5 TLCD4-RWDD3 ZNF578 STRAP GBX2 OSBPL3 MMACHC TMBIM4 GDNF JUND WSB2 GFOD1 RNF14 GPBP1L1 LCMT1 BST2 KLC2 PRR7
MRPL57 AAAS ZEB2 ST3GAL3 COG2 PDE2A CCND3 LNPEP ETNPPL CDK19 SLC27A1 ADH5 B3GNT2 EPHX2 AURKB NDUFA12 SBF2 ATP2B1 TLR10 STXBP3 UFSP1 TBX1 ZNF619 PUM3 SPRYD4
VPS37D JRK FZD9 HYI LMF1 PCBD2 SLC39A13 TSEN54 DGKZ SGO1 MIGA1 WDR24 FOXN3 USP3 PYGO2 PIERCE2 XBP1 BCKDK FOXK2 NFAT5 GNPTG IER5 FAM124B KRT18 RPL23A
ERBB2 SAP130 TPD52 RETREG3 PNMA1 AARSD1 PIWIL4 WDR5 AP3S2 OPA1 SERTAD1 TMEM183A KIAA0586 CA11 BFAR MED24 ICMT TNFRSF10A ASXL1 ARHGEF1 EML2 TP53BP2 CRIP2 MAP1LC3B C14orf93
TIMM22 BCR ZFP36 SPRY1 H2AC25 MINDY1 ANP32E PSMA5 COX16 PAXX ZNF268 COA1 FOXO4 ARMC10 RIMOC1 RAVER1 PORCN BRME1 SKP1 FAM228B FANCM CDC45 ANXA1 VTI1B FGF18
SCAPER MTNAP1 TSPAN12 KLHDC2 ZNF75D MYO1H AGO2 BCAP29 ARL14EP EPN1 RPS13 WDR83 TBC1D24 IRF5 SDHB PCSK4 FKBP10 ACAD11 SCPEP1 CDC20 PLD1 USP34 BCL7C ROCK1 PLXDC1
DVL3 SOX5 UBE2A CHST2 VKORC1 TRMT1 PPP2R2B GZF1 TSC22D4 CSRNP2 RPL27 TFCP2 ZBTB49 CLU DCAF4 DEDD TCAF1 SEPHS2 BRIP1 CEP164 GRK5 LRRC71 FZD5 ALDH16A1 SPDYC
MTCL2 TBC1D13 IL23A GSTCD SNRNP25 P2RY6 MYO9A TANGO2 TBX5 TMEM147 SLC36A4 CYB5D1 PLEKHG4B ATP6V0A1 RHBDD1 ILRUN DLGAP1 PRKACA PEPD CFAP96 C19orf12 PLCL1 ST6GALNAC6 OGFOD3 MEGF8
PXK ST3GAL1 SLC49A4 BMPER TSNAX AKR1C1 MISFA NSMAF CIAO3 KLHL17 NID1 NOD1 GBA1 SH3BGR PRIM2 HSD11B2 RNF215 TLE3 TTC21B TOMM70 RDX ZNF641 GSE1 TRIM37 FCMR
ZCWPW1 BSG APC SLC2A4 MIB2 SCAF8 AP2S1 MRPL54 METAP1 HNRNPK EIF3M CNOT4 PGAP3 STX16-NPEPL1 CARD10 CFAP95 CFAP298-TCP10L WDR83OS CCPG1 KLHL28 SLC25A40 CHST11 SNAPC2 PLXND1 SUPT3H
MIB1 EMP3 KIF20B STX16 ATAD3B INTS5 KIAA0232 CHORDC1 MANEA CTSB NT5E TUT7 SRFBP1 ATP10D NUP58 HAUS4 CDC37L1 RUSF1 CDC42SE1 ZNF511-PRAP1 RNF2 SHF PSMD2 ZC3H10 SMAD3
BAG5 SMIM19 FST SNX29 FOS CSNK1D STIM2 GNPNAT1 SOCS2 CS NOXA1 CDV3 ARID1B USP2 ROBO3 BCL11A PUS10 COL5A3 ST6GAL1 CCSER2 EEF1AKMT3 RPP14 STK16 PPP2R5C NFATC3
METTL15 TOB1 ETV1 RNPS1 PPT2 SFSWAP MX1 KCNIP2 MMRN2 BCL2L13 CENPE MRPL4 NXF1 PTPRC BCAS4 CSNK1E MBTPS2 SETD1A PNMT CERCAM SLC27A4 SCYL1 ELAPOR1 STAM RUNX1
CASD1 RIMKLB VPS35 AZI2 SMCHD1 STOML1 UBE2J2 CDH24 BZW2 REXO5 PLAG1 HELLS STOX1 PCED1B CITED2 MRPL40 MTG2 AKT1S1 ABHD3 ANKRD20A8P ACLY HK1 TMEM79 BCL2L12 SNCG
ZDHHC17 LRP3 CCDC144NL DPAGT1 DYNC1LI2 ZNF512 LAMTOR5 CDC42EP4 CR1L DUSP16 TRIM56 NDUFB8 ISLR2 LTBP4 SNRPA NPEPL1 DEF6 CHMP1B LIPG DTWD1 TLE2 NAE1 IL1A EHMT1 PLEKHM1
CDKL3 KANSL3 ALOX5AP ZNF214 DSCR8 HMGA1 MT-CO1 TRAIP IPO4 PPM1B TCP11L2 KRT8 ACTB DST CWF19L1 TAF12 SMG8 MPRIP ARRDC3 NDUFV3 FAM178B EXD2 ABHD14B RABGGTB MRPL24
ZSWIM6 ATF6 TMEM121 TRIM11 RIC1 EIF2D MCMBP ULK1 CLPTM1 POMZP3 PAIP1 PYM1 SFI1 HES4 H2AC7 SLAIN1 SLC39A14 MICAL3 MIA2 BCAR3 C12orf76 SRSF1 PIGB IST1 C17orf58
TBCCD1 KRT10 ERLIN1 EXD3 B4GALT6 AUNIP EHBP1L1 SORD SLAIN2 IARS1 CSNK2B DESI2 HMGB1 NCOA6 C11orf68 VPS9D1 IBTK SLC41A3 SLC2A4RG CCDC77 MTFR1 ZNF677 EPS15 MAF1 BRWD3
TMEM217 STK10 NBN DDX41 USP4 HSDL1 MPHOSPH6 C19orf84 CXorf65 CDC14A DDX60L PPP6R1 CDK17 PRRT1 NT5DC3 CDK5RAP1 PHOSPHO2 SEC31A PKP4 PTGES3 TXNL4A SMURF1 PDZD7 ICA1 GPRC5C
POLR2L CUL3 TDRD7 PDS5A NDUFS3 CEP95 AP2A2 ZNF83 SPRED2 SRXN1 NABP2 NUDT3 IGDCC4 PHF5A SYT7 RAPH1 CLASP1 PGBD2 CCT6B C1QBP RBM24 AFG2B MED26 LYSET RPS3A
XRRA1 SVIL E2F6 POLR2I INTS12 SPC25 IL11RA ESYT2 ABHD13 STAT1 LAPTM4B HUS1 EFNA3 SYNE4 CNTD1 TPX2 C18orf21 CNKSR3 CNIH2 PPP6R3 SPCS2 LMO1 CITED1 ETFDH SUDS3
DDIAS GARS1 SLC39A10 EXOC3L1 POLI EAF1 ITPR1 TMEM14B C9orf72 GALNT7 H2BC18 SAP30L CAPS2 POLR1D TIMM23B MBD5 NPL HELZ SOD2 ZSCAN12 NUTM1 PCDHGA10 KXD1 ZMYM6 CITED4
CEACAM19 CARHSP1 PARK7 VPS13B SAMD8 SLU7 USP14 ACSF3 BBX SDHAF4 KMT5C ITM2C SNRK BICD1 N4BP2 BTF3L4 APBA1 ZCCHC10 RPLP1 RNF146 RSAD1 TCIRG1 PDCD7 SLC39A3 DDX5
TIPARP PAXIP1 UBC DPYSL2 MKRN3 ALG8 GFI1B ARHGAP25 BRD7 LRRC37A3 CCT4 OGG1 BFSP1 INTS6 CENPT RPLP0 SBNO1 THAP9 MPST CPD CUEDC2 SLC25A19 NEBL RPS25 DEF8
RHOT1 PLK1 ANXA2R RIOK1 PHYKPL HEPH DRAP1 UBE2B SMG5 PITX2 SCGN EEF1A1 ATM ZSWIM8 TXN ACADM SMARCD2 ZNF329 MARCHF6 PRNP GMPS IFT70A USB1 GALNT1 ZNF207
GAN SLC35E2A MYOM2 SNX33 KAT2B ZNF276 USO1 ARID3A RGS20 DNAJB11 METTL1 ZNF490 SLC20A1 FOXM1 SNX6 VPS33B GRM7 TBC1D5 LHPP CTTNBP2 ERCC1 NDUFS7 CGGBP1 KHDC1 ZNF528
ANKRD40 FBXW7 CSRNP1 RESF1 RUBCN ATF4 FOXG1 CKS2 SUGCT KCNJ4 EED DUS1L PCDHGA9 REST MICALL2 CCDC97 ZDHHC6 PDGFB KLHL11 NMRAL1 IGF1R AMN1 ABHD8 ISG15 TBX6
ZNF736 RNF187 ASAH2B COA8 PLCXD2 VPS35L UTP3 SPECC1 ASAP2 LRRC49 MED23 FERRY3 CTH GLB1L PSRC1 HDAC8 ZNF740 ZNF775 PPP1R15B OTUD7B SAMD11 TCF3 SYT3 NDUFB4 KMT2A
GTF2E2 ACSM3 PURB CALM1 SSBP1 SNX8 C18orf32 ELOVL6 IKBIP ACER2 SP8 FAM174C NUP62 ARMC1 SEC23A EPS8 IGFBP5 NAA38 UTP11 HIVEP1 ZBTB46 IFT46 INTS6L CCDC88A ANKRD9
FBXO31 CCDC9 URI1 RNF41 JTB NOSIP LRP6 ATG9A MAPK14 ZDHHC7 RNF10 HEXD FRA10AC1 MED13 ETS2 LRRFIP1 SRF TUBB6 TRIM33 HSPE1 PLK4 RAN TBL3 CXorf58 INSR
C5orf15 SREBF1 DERL2 CIAO1 AFG1L BPHL NOP16 DDHD1 SEC61A2 LNP1 CERS5 NUP43 UBE2K DNMT3B LMO4 ZNF701 CHP1 SERINC5 NUP155 CCDC107 STIP1 WHAMM SHC4 AHCTF1 NADK2
RNF170 NACC2 GPANK1 UBALD2 SP7 PADI1 DNLZ LCA5L ZNF770 RB1CC1 MAP3K12 EXOC7 ABCA3 XKR9 ODC1 DYRK4 RPS6KA2 PCSK6 CTDSP1 ADARB1 RBSN ADGRA1 SACM1L GNS WWC2
CFAP210 SRP19 CDYL MOCOS FKBP3 C14orf180 CSGALNACT2 GNGT1 NGLY1 UBE2M SELENON TMEM41B IER2 TMEM127 WWOX CDK12 ISL2 TIGD6 TMCC2 WDR76 LIMS1 GP6 IQCN FRS2 ALOXE3
TRIM52 DNAAF1 KBTBD4 TBX18 ZMYM3 SLC41A1 QSOX1 TNRC6B CDIP1 LRATD1 MRI1 SUPT6H ACAD9 ZNF664 FTL CARINH ACVR2A PHACTR2 CKS1B MOV10 PLA2G4C SVBP RAP1GDS1 PPAN ICAM5
ERC1 SIPA1L1 BKGD NOP10 ARID5A ZC3HAV1 LRRC8D CTDSP2 BICRA CFL1 ARID1A CCNA2 PRICKLE4 BCL7A REEP5 SALL2 PDXK ZBED5 TRAPPC4 P3H4 PTPN11 ARVCF PPP2R3B NFATC4 H2AZ1
MED16 SLX9 GLB1 RFPL4B PRSS16 NLRP14 PA2G4 ST7 PITX1 INPP5K NFIX PIM3 FKBP4 INTS2 PTTG1 IL27RA PPIC FRY TLK2 TMEM107 PGR FADS2 ACTN3 ASB3 PMEPA1
IL15RA HPF1 HMOX2 MLF1 CDCA2 MTRFR EPM2A POLD1 UNC93B1 HOXC13 RBM17 CENPU NBDY TM9SF3 USPL1 SULT6B1 THAP10 ATP6V0B ELL3 LARP1 ADAMTSL4 TST ATG13 PHC3 AFG2A
AUH VPS45 COPB1 SFXN1 DISP2 ZNF227 RNF40 TCF7L2 FGD6 SAMTOR STX10 TGIF1 KLLN KMT2D LHX6 CCDC82 CPAP PRUNE1 SLC25A36 PLSCR3 FAM227B COPS5 SPIN1 DGKQ HMMR
ADGRL1 CENATAC NAA35 CTSZ RAB10 CEP120 BLCAP TUBG1 ZSCAN25 ALMS1 INO80C MED18 ME3 SIX4 TMEM41A ARHGAP11B NDRG2 KIAA1586 MALT1 CTDSPL2 TENT2 SMARCA2 TMEM230 ETFRF1 PSMA7
ZFP30 RAB11FIP2 LARGE1 CDK2AP1 LNX2 CCHCR1 ADAM29 ZNF343 SATB2 MRRF ATXN1 TRIO GDF15 PROX2 TAL1 NGRN ICAM1 DENND6B GDF11 CNN2 SKAP2 LYRM9 PAAT FBRS FOXP4
H3-3A TMEM69 NR6A1 EIF4H SRSF9 ELAPOR2 ING1 GGPS1 MADD STRN RBM23 MEMO1 H2BC5 MIR9-1HG TYMS PDS5B KDM5A MITF HIRA CLN8 MAP2K2 NAA25 GCAT CTBP2 ACBD6
PNKD AMD1 C9orf43 MMP11 NT5C3A DHRS7B SLC25A44 TNRC18 CDC123 TPK1 MRPL30 CPOX ADAT1 IGSF1 SKIDA1 ERFE ZNF644 HIP1 AARS2 RPL37 PHETA1 GSK3A PYCR3 MRPS7 PTMS
MBLAC1 BCAS2 ZNF230 NT5C1A UQCRC2 IQGAP2 H2AC11 USP46 SCN9A ZNF646 RRAD SLC33A2 AASDH ATP8B3 RNASE4 TXNDC12 SLC25A26 NBPF11 TVP23B RHOT2 POLE3 GPCPD1 JMJD1C HMGN1 PPP1R13L
CTR9 ZKSCAN5 QKI ZCCHC8 NEMP2 APPBP2 ZNF611 FAM76B SLC20A2 COG1 GTF3C4 TRIM32 KIFAP3 SFMBT1 ITGB3BP CAST TNFAIP3 MYO1F MSL2 CUL1 FAIM SORBS1 SLC26A6 SLC29A3 ZKSCAN2
ATF5 SLC4A1AP TMEM131 SDF4 PDE11A TMX3 WNK1 LRCH1 SPART FAM234A FBXO36 HNRNPU DNAI4 LACTB2 GOLT1B SETD6 MECOM HSD17B11 NUDT6 SSBP2 DRC4 DNAJC11 FNTB NR1H2 RPL28
ANKZF1 INTS10 TEX22 HJV ICAM4 DVL1 RFC4 TRIM41 KATNA1 ZNF443 TERT RAB39B GTF3C3 CFAP119 LBR STEEP1 ZKSCAN8 NUP205 MDH2 PITHD1 DDHD2 TBK1 AP5M1 MTMR9 ZNF839
RAD52 ZNF821 CENPW KDM5C SGK1 DYNLL1 GNAZ KCTD9 KLF13 BPNT2 RSU1 TCTN3 TMEM62 FANK1 WASHC4 RNF44 TMPPE AHSA2P LRRC37B COX20 XRN1 MUS81 AFF1 DIS3L FZD2
ACSL3 CPQ GID8 AURKAIP1 GDPD5 IFT56 GMCL1 USP53 COQ5 AGBL3 RCL1 VEZT AHRR PIGK PROKR1 MTOR ARF4 GTPBP3 SLC39A8 HOXB3 ONECUT3 ADA TARS2 SLC38A5 NEDD4
DBR1 GCLM SULT1C2 ATAD2 ANKRD42 TTI2 UBAC1 CLCN3 TMEM11 GSTP1 BCKDHB FDXR TACO1 ANKRD20A2P SLC40A1 TMPRSS4 BRD4 ZNF182 HSPA6 MTMR1 SMARCE1 IGF2BP3 ZNF407 SNX19 VMP1
EIF2B5 ZMIZ1 NFIA ALG9 PLP2 TELO2 ERLEC1 MITD1 FRYL UAP1L1 EIF3F TMEM238 AAMP PRXL2B DPP9 POLR3E PEAK1 TRMT10C TMSB4X ERO1B B4GALT1 MADCAM1 PNO1 C4orf33 CEMIP2
MACROD1 POLR2K CEP44 RNF6 SKIL PRPF19 GLI1 ASXL2 ZCCHC7 KCNN4 POLR3K MFN1 ACY1 ZNF672 METTL21A PRMT2 ID2 GINS3 SLC18B1 RPS6KB1 ARL4A ZNF800 SUPT7L APBA3 CHCHD10
FBXL17 CCDC12 ARHGEF37 CHMP3 GMPPB ZCWPW2 ZNF691 GULP1 CASP3 NOL8 NSRP1 SF3B6 SAV1 CASTOR1 SEMA4B DUSP2 ZNF319 ZNF511 NVL DNAAF10 RBMX DTYMK EXT1 DOT1L DLL3
AIFM1 SPIRE2 GOLPH3 PIGBOS1 TLCD4 PARN HPS4 SNRPG SUMO2 TTLL11 ZNF668 SFT2D2 CALM3 POFUT3 CDC42EP3 EPB41L1 DEGS2 KLHL29 PTPN18 CCDC15 DNAJB5 PIK3R1 SDE2 PRMT5 BMF
KATNAL1 GATAD2B TADA1 GTPBP4 PRPF40B CSF3R ATF7IP2 SIRT7 ZCCHC24 CHMP5 MNT ABHD12 SEC24B BAG1 P4HTM CSK EFNB1 DUS3L KMT5B EBNA1BP2 PALMD AGBL5 TMEM87A DPH7 ORC6
WBP11 H2BC4 BLOC1S6 ARL15 DHX15 DGKA MCTS1 ABCC5 PAN2 SCGB2A1 CPSF7 METTL6 HDAC11 SPAG4 ACSL6 APOO MOAP1 TJP3 TGFA YBEY H1-4 CFAP298 PARP10 TRIM3 HNRNPAB
GAPVD1 DPF1 TANC1 TSPAN4 DNM1 PSCA PIGO MAN1A2 COQ4 PRP4K MOK TMEM167B NIN PUS1 ANXA2 PTTG1IP BCAT1 DOCK2 PRDX1 CBFB LPIN2 CRK H2BC17 IRF2BP2 FBRSL1
LEF1 SPATA2 LBX2 HAX1 AIG1 PCCA SCN1B POU2F3 ZNF32 RPRD2 TMEM68 MCM3 KIAA1958 ZNF385A GEN1 PDIA4 HP1BP3 TRUB2 TJP2 PPP2R2A APAF1 UTP4 NPAT UBE2T KIFBP
CCDC18 BRI3 RIC8A QRICH1 VARS1 PFN1 CFAP57 CTTN VSIG10 BROX H4C1 ZNF534 GPX4 MEPCE ZNF518B EFHC1 RMC1 PITPNM2 ZNF322 RRM2B DDA1 IRF6 MYCBP2 TUBGCP2 RTN4
SNX27 GGA3 RPS10 UACA RIPK3 WRNIP1 ANKRD20A3P DUSP4 PRIMPOL GET4 PANK2 NAGA MYH15 WDR55 EXOSC3 HIPK2 FADS1 ATL1 WNT2 TSR3 ANKRD36 IPO7 PAQR8 SSX2IP ZNF331
FOXL1 UPF1 STYXL1 TATDN3 HACL1 NADK USF2 ACTR2 VIM PANX1 DHX16 CALM2 CABP1 CARNMT1 HSPB1 SNTB2 RAB11FIP5 DUSP6 SLC25A35 XIAP RAB14 MRPL44 PUM2 XXYLT1 IRF2BPL
ARIH1 CCDC163 H6PD YTHDC1 PCGF2 NOTUM ERI2
